# Urinary Calculi

Organism: Rattus norvegicus
Source: Rat Genome Database disease ontology annotations
Evidence codes: IEP expression pattern; ISO sequence orthology

Low-density crystals or stones in any part of the URINARY TRACT. Their chemical compositions often include CALCIUM OXALATE, magnesium ammonium phosphate (struvite), CYSTINE, or URIC ACID.

Genes annotated directly (6):
- Add3 (adducin 3): IEP PMID:15329129
- Agxt (alanine--glyoxylate aminotransferase): ISO from ClinVar PMID:25741868
- F2 (coagulation factor II, thrombin): ISO PMID:22494008
- Il1rn (interleukin 1 receptor antagonist): susceptibility, ISO PMID:18186699
- Spp1 (secreted phosphoprotein 1): ISO PMID:16145474
- Vdr (vitamin D receptor): ISO from GAD PMID:15118671

Shown not to apply (1):
- Spp1 : no association, ISO PMID:16145474

Further genes annotated to more specific terms (31):
Abcc6, Adamts2, Ahr, Aire, Atrx, Bglap, Ca2, Cat, Cd44, Clcn5, Cldn14, Col2a1, Col4a4, Ephb4, Gsr, Gstp1, Hoga1, Ifng, Kcnj1, Ltf, Mgp, Mpo, Pomc, Slc22a12, Slc25a25,
Slc2a9, Slc34a1, Slc34a3, Slc3a1, Sod1, Trpm7

Identifier: DOID:9003311
Synonyms: Urinary Calculus; Urinary Stone; Urinary Stones; Urinary Tract Stone; Urinary Tract Stones
Parent terms: is a urolithiasis; is a Calculi
Child terms with annotated genes: Kidney Calculi (29); Ureteral Calculi (4); Renal Hypouricemia (2); lower urinary tract calculus (2)
